microRNA set: UFM1 conjugating enzyme activity (GO:0061657)
Species: Homo sapiens
Database: miEAA, GO Annotations indirect mature

microRNAs (6):
- hsa-miR-487b-3p
- hsa-miR-595
- hsa-miR-16-5p
- hsa-miR-744-5p
- hsa-miR-26b-5p
- hsa-miR-4424
